signaling receptor regulator activity
Homo sapiens, Gene Ontology annotations

Binds to and modulates the activity of a receptor.

Identifier: GO:0030545
Parent terms: is a molecular function regulator activity
Child terms with annotated genes: signaling receptor activator activity (571); signaling receptor inhibitor activity (50); neurotransmitter receptor regulator activity (20)
Aspect: molecular function
Further genes annotated only to more specific terms: 616
Evidence codes: IBA biological aspect of ancestor; IDA direct assay; IEA electronic annotation; IPI physical interaction; ISS sequence or structural similarity

Genes annotated directly (14):
- NRXN3 (neurexin 3): contributes to, IDA (part of trans-synaptic signaling by trans-synaptic complex, modulating synaptic transmission; occurs in synapse; has input NMDA selective glutamate receptor complex) PMID:34135511
- PDE4D (phosphodiesterase 4D): enables, ISS
- CLEC12A (C-type lectin domain family 12 member A): enables, IEA
- PRRT1 (proline rich transmembrane protein 1): enables, IBA; IEA
- CBLN2 (cerebellin 2 precursor): contributes to, IDA (part of trans-synaptic signaling by trans-synaptic complex, modulating synaptic transmission; occurs in synapse; has input NMDA selective glutamate receptor complex) PMID:34135511; IEA
- CLEC12B (C-type lectin domain family 12 member B): enables, IEA
- CBLN1 (cerebellin 1 precursor): contributes to, IDA (part of trans-synaptic signaling by trans-synaptic complex, modulating synaptic transmission; occurs in synapse; has input AMPA glutamate receptor complex) PMID:27418511
- NRXN1 (neurexin 1): contributes to, IDA (part of trans-synaptic signaling by trans-synaptic complex, modulating synaptic transmission; occurs in synapse; has input AMPA glutamate receptor complex) PMID:27418511; IDA (part of trans-synaptic signaling by trans-synaptic complex, modulating synaptic transmission; occurs in synapse; has input NMDA selective glutamate receptor complex) PMID:34135511
- P2RY1 (purinergic receptor P2Y1): enables, IEA; ISS PMID:11390975
- MRAP2 (melanocortin 2 receptor accessory protein 2): enables, IBA; IEA
- GRID1 (glutamate ionotropic receptor delta type subunit 1): contributes to, IDA (part of trans-synaptic signaling by trans-synaptic complex, modulating synaptic transmission; occurs in synapse; has input NMDA selective glutamate receptor complex) PMID:34135511; IEA
- GRID2 (glutamate ionotropic receptor delta type subunit 2): contributes to, IDA (part of trans-synaptic signaling by trans-synaptic complex, modulating synaptic transmission; occurs in synapse; has input AMPA glutamate receptor complex) PMID:27418511
- RAMP3 (receptor activity modifying protein 3): enables, IPI with CALCR (has input CALCR) PMID:14722252
- MRAP (melanocortin 2 receptor accessory protein): enables, IBA
